MP_DECREASED_AMACRINE_CELL_NUMBER
Mus musculus, MSigDB 2026.2.Mm, Mammalian Phenotype Ontology

reduction in the number of one of the three types of interneurons found in the inner nuclear layer of the mature retina

Exact source: MP:0008106

Members (12):
- Ntrk2 (neurotrophic tyrosine kinase, receptor, type 2)
- Bhlhe22 (basic helix-loop-helix family, member e22)
- Prdm13 (PR domain containing 13)
- Rorb (RAR-related orphan receptor beta)
- Ptf1a (pancreas specific transcription factor, 1a)
- Epor (erythropoietin receptor)
- Barhl2 (BarH like homeobox 2)
- Slc25a46 (solute carrier family 25, member 46)
- Agtpbp1 (ATP/GTP binding protein 1)
- Lamb2 (laminin, beta 2)
- Gdf11 (growth differentiation factor 11)
- Foxn4 (forkhead box N4)
